Disease: Ferroportin disease
Species: Homo sapiens
Database: Orphanet rare diseases and associated genes
Description: A rare disorder of iron metabolism and transport characterized by iron retention in macrophages (particularly of the liver and spleen), with a clinical picture of mild anemia and elevated of serum ferritin levels. Ferroportin disease is distinct from hemochromatosis as it is not associated with high transferrin saturation or low hepcidin concentrations.
Identifier: ORPHA:648562
Parent terms: is a Disorder of iron metabolism and transport; is a Rare metabolic liver disease

Associated genes (1):
- SLC40A1 (solute carrier family 40 member 1): disease-causing germline mutation(s) (loss of function), PMID:34601591
